Organism: Mus musculus
Source: Gene Ontology annotations
Aspect: cellular component
Evidence codes: IDA direct assay; IEA electronic annotation; IMP mutant phenotype; ISO sequence orthology; ISS sequence or structural similarity

Genes annotated directly (7):
- Ank1 (ankyrin 1, erythroid): located in, IMP (part of erythrocyte) PMID:6234993; IEA; ISO
- Ank3 (ankyrin 3, epithelial): located in, ISS; ISO
- Dmtn (dematin actin binding protein): located in, ISS; IEA; ISO
- Rhbg (Rh family B glycoprotein): located in, ISS; IEA; ISO
- Spta1 (spectrin alpha, erythrocytic 1): located in, IMP (part of erythrocyte) PMID:6234993; IMP PMID:6841965; IEA; ISO
- Sptb (spectrin beta, erythrocytic): located in, IMP (part of erythrocyte) PMID:6234993; IEA; ISO
- Sptbn4 (spectrin beta, non-erythrocytic 4): located in, IDA PMID:11807096

Further genes annotated to more specific terms (1):
Sptbn2

GO term: spectrin-associated cytoskeleton
The part of the cytoskeleton composed of spectrin, protein 4.1 and ankyrin. Spectrin-associated cytoskeleton is associated with the plasma membrane.
Identifier: GO:0014731
Parent terms: is a cytoskeleton
Child terms with annotated genes: postsynaptic spectrin-associated cytoskeleton (1)
